Gene list: Congenital neutropenia
Species: Homo sapiens
Database: Enrichr library DisGeNET
Set type: genes associated with a disease
Resource: https://www.disgenet.org

Genes (44):
AKT1, ARHGDIA, ARHGDIB, ATP2A2, BCL2, CAMP, CD34, CD40LG, CEBPB, CLPB, CSF1R, CSF2, CSF3, CSF3R, CXCR2, CXCR4, ELANE, G6PC1, G6PC3, GATA2, GFI1, HAX1, IL1A, IL1B, JAGN1,
LAMC2, LEF1, LTF, NAMPT, RAC2, RMRP, RPS19, RUNX1, SBDS, SLC37A4, SLPI, SRI, STAT5A, STAT5B, TAFAZZIN, TCIRG1, VPS45, WAS, WNT3A
